# ribonucleoprotein complex assembly (GO:0022618)

Organism: Danio rerio
Source: FishEnrichr library GO Biological Process 2018
Set type: genes annotated to a Gene Ontology biological process

Genes (51):
abt1 brix1 cdc73 cpsf6 ddx6 ddx61 denr edc3 eif2s3 eif4ba eif4bb eif4h eif6 eral1 khdc4 luc7l3 mcts1 mdn1 mrpl11 mrpl20 mrto4 nudt21 patl1 polr2d ppan
prmt7 prpf18 prpf19 rbm22 rpf1 rpf2 rpl23a rpl3 rpl5a rpl5b rpl6 rplp0 rps27 rps27l rps28 rpsa rrp7a rsl24d1 shq1 snrnp200 snrpd3l snrpe srpk1a srpk1b srpk3
zgc:158803
